Set: Increased Urine Potassium Level MP:0005619
Species: Mus musculus
Database: Enrichr library MGI Mammalian Phenotype Level 4 2024
Set type: genes associated with a phenotype
Resource: http://www.informatics.jax.org/

Genes (18):
Ace, Atp12a, Clcnka, Cldn7, Mmut, Sgk1, Slc12a1, Slc12a3, Slc2a9, Slc4a11, Slc5a2, Stk39, Stub1, Tfcp2l1, Umod, Vdr, Whamm, Wnk4
